# Somite

Organism: Homo sapiens
Source: Enrichr library Jensen TISSUES
Set type: genes or proteins expressed in a tissue or cell type
Resource: http://tissues.jensenlab.org/

Genes (58):
- MYH6 (myosin heavy chain 6)
- GLI1 (GLI family zinc finger 1)
- EN1 (engrailed homeobox 1)
- DLL1 (delta like canonical Notch ligand 1)
- VGLL1 (vestigial like family member 1)
- LRRN1 (leucine rich repeat neuronal 1)
- SHH (sonic hedgehog signaling molecule)
- MKX (mohawk homeobox)
- MYRF (myelin regulatory factor)
- HOXD4 (homeobox D4)
- PRTG (protogenin)
- RIPPLY2 (ripply transcriptional repressor 2)
- PAX9 (paired box 9)
- PAX1 (paired box 1)
- DMRT3 (doublesex and mab-3 related transcription factor 3)
- BMP4 (bone morphogenetic protein 4)
- MEOX1 (mesenchyme homeobox 1)
- CTNNB1 (catenin beta 1)
- GLI2 (GLI family zinc finger 2)
- UNCX (UNC homeobox)
- MUSTN1 (musculoskeletal, embryonic nuclear protein 1)
- TBX18 (T-box transcription factor 18)
- NRARP (NOTCH regulated ankyrin repeat protein)
- ZIC4 (Zic family zinc finger 4)
- MESP2 (mesoderm posterior bHLH transcription factor 2)
- GBX2 (gastrulation brain homeobox 2)
- MYOD1 (myogenic differentiation 1)
- SIX4 (SIX homeobox 4)
- PAX7 (paired box 7)
- RIPPLY1 (ripply transcriptional repressor 1)
- FGF6 (fibroblast growth factor 6)
- EYA1 (EYA transcriptional coactivator and phosphatase 1)
- TBX6 (T-box transcription factor 6)
- PAX2 (paired box 2)
- MSX1 (msh homeobox 1)
- FOXC2 (forkhead box C2)
- FGFR1 (fibroblast growth factor receptor 1)
- LFNG (LFNG O-fucosylpeptide 3-beta-N-acetylglucosaminyltransferase)
- MYOG (myogenin)
- MYF5 (myogenic factor 5)
- MSGN1 (mesogenin 1)
- TCF15 (transcription factor 15)
- PAX3 (paired box 3)
- OTX2 (orthodenticle homeobox 2)
- TNC (tenascin C)
- DLL3 (delta like canonical Notch ligand 3)
- HES5 (hes family bHLH transcription factor 5)
- EMX2 (empty spiracles homeobox 2)
- HOXB4 (homeobox B4)
- MYF6 (myogenic factor 6)
- SHISA2 (shisa family member 2)
- ZIC1 (Zic family zinc finger 1)
- OTX1 (orthodenticle homeobox 1)
- CDH17 (cadherin 17)
- EN2 (engrailed homeobox 2)
- HES6 (hes family bHLH transcription factor 6)
- HES7 (hes family bHLH transcription factor 7)
- MEOX2 (mesenchyme homeobox 2)
